Organism: Homo sapiens
Source: ChEA3 tissue library, retina
Content: genes co-expressed with the factor in samples of this tissue

Co-expressed genes (300):
RNPEPL1, AKT1S1, SHKBP1, CAPN1, DAP, ANXA11, SLC38A12, PRKD2, INPPL1, CYB5R3, LRP10, GNB2, ELOVL1, CRAT, PPARD, KIF1C, BCL9L, SLC35C1, RAB34, MAP3K11, VAMP3, RAB5C, CDC42EP1, ATG2A, SF3A2,
SLC9A1, CSNK1D, PPP6R1, SCAF1, AGPAT2, SKI, TMUB1, PNPLA6, UNC93B1, CERS2, P4HB, HSF1, ANKRD52, TMCO4, CANT1, SURF4, GFUS, ARAP1, MGAT4B, SH3GL1, COASY, ZNF628, PTPN23, TICAM1, ARHGDIA,
HOMER3, SLC12A4, NME4, LMF2, PCNX3, MED15, TMEM102, BCAR1, SIX5, DDOST, CNOT12, SDF4, PGAP6, PTPN1, SCAMP2, RAVER1, NADK, PRKCSH, HPS1, PLEKHM2, FAM174C, TFE3, RER1, TM9SF1, EMD,
SYMPK, PHLDB3, BCKDK, IQSEC2, CNN2, CORO1B, SYDE1, HM13, DNM2, PIEZO1, SLC16A13, AGRN, SETD1A, CCDC61, IFI35, IPO4, ABCC1, SEPTIN9, TKT, SORBS3, CMTM8, INF2, DPAGT1, WASF2, SLC25A1,
DAG1, RFX1, MAPKAPK3, YIPF2, STX4, SAMD4B, LTBR, TRAF7, EIF4G1, CPTP, STRN4, RNF26, HECTD3, MVB12A, SLC25A39, PIGT, MCU, XKR8, ZNF579, SKIC2, UNC45A, TRADD, RITA1, MVP, ZFAND3,
EHD1, TMEM214, STT3A, TGFB1, POLR2E, TMBIM1, MAPKAPK2, CIB1, SELENON, SYNGR2, BAK1, NHSL3, ELF4, RAB1B, MAN2B1, MAP2K2, RNF123, SLC67A1, RNPEP, ERCC2, HDAC10, RASSF3, SND1, CAPNS1, SNAPC2,
COPG1, ORMDL2, COMT, ZC3H3, SF3B4, CCDC102A, CTDSP1, SH3KBP1, MEN1, SPATA12, GBA1, SHB, MBOAT7, CTSA, BRI3, AIFM2, SPR, KCNJ5-AS1, KIAA2013, PSMB8, ACO1, HLA-C, DNASE1L1, RAB32, NINJ1,
PNKP, SCAMP4, VANGL1, SLC52A2, SLC10A3, MAP2K7, TRIP6, PLEC, ANXA5, WIZ, JOSD2, ZNF408, PPM1M, EPHX1, RIN3, NCKAP5L, POFUT2, GGN, GNA11, RRAS, SLC35A2, ENTREP3, EPHB4, AP5B1, PARP3,
SRPRA, ASCC2, ZBTB42, TNFRSF1A, TMEM115, PTBP1, RPN1, DUSP7, SZRD1, TMEM185B, HDLBP, CC2D1B, ATP6V0E1, TADA3, RHBDF2, ZDHHC7, ILK, FLII, DCTD, MAN2B2, SLC39A1, LAMB2, PRRC2A, POLDIP2, MRPL37,
IL17RC, GMPPA, GLIS2, TNS3, SMAD3, INTS1, PTTG1IP, HS1BP3, GRN, MROH1, ST6GALNAC4, ELL, SLC35E4, BORCS8-MEF2B, DGKQ, TMEM256-PLSCR3, HMGXB3, FUCA2, CASTOR1, DGKZ, PSMB10, ZYX, HSPB1, RPL28, NTN4,
ZNF524, PLPPR2, NCOR2, KDELR2, GSDMD, PIK3R2, TMEM150A, PPP1CA, ICAM3, SLC25A43, SEC61A1, TAF6, MAP1S, MOSPD3, GIT1, NPLOC4, TBC1D9B, FGD1, DMRTA1, BCAT2, LATS2, PTPA, NUCB1, HLA-A, PCGF2,
SLC35B2, TMED9, AGTRAP, TOR4A, C14orf119, RFXANK, SH3BGRL3, ABL1, LRFN3, LSM10, DDA1, GNA12, MAP3K6, SERTAD3, NCLN, MBD3, TTYH3, LMAN2, CTNNA1, FECH, TSPO, NEK6, SLC66A1LP, RPS2, SEC14L1

Transcription factor: RELA (RELA proto-oncogene, NF-kB subunit)
